Kinase: PDK1 (pyruvate dehydrogenase kinase 1)
Species: Homo sapiens
Database: KEA3, PTMsigDB library
Content: substrates from PTMsigDB

Substrates (21):
- AKT1 (AKT serine/threonine kinase 1)
- AKT2 (AKT serine/threonine kinase 2)
- AKT3 (AKT serine/threonine kinase 3)
- EPAS1 (endothelial PAS domain protein 1)
- ITGB3 (integrin subunit beta 3)
- MAP2K1 (mitogen-activated protein kinase kinase 1)
- MAP2K2 (mitogen-activated protein kinase kinase 2)
- MAP3K5 (mitogen-activated protein kinase kinase kinase 5)
- PAK1 (p21 (RAC1) activated kinase 1)
- PDHA1 (pyruvate dehydrogenase E1 subunit alpha 1)
- PDHA2 (pyruvate dehydrogenase E1 subunit alpha 2)
- PDPK1 (3-phosphoinositide dependent protein kinase 1)
- PIP5K1C (phosphatidylinositol-4-phosphate 5-kinase type 1 gamma)
- PKN1 (protein kinase N1)
- PKN2 (protein kinase N2)
- PRKCE (protein kinase C epsilon)
- PRKCZ (protein kinase C zeta)
- RPS6KB1 (ribosomal protein S6 kinase B1)
- SGK1 (serum/glucocorticoid regulated kinase 1)
- SGK2 (serum/glucocorticoid regulated kinase 2)
- SGK3 (serum/glucocorticoid regulated kinase family member 3)
